Organism: Danio rerio
Source: FishEnrichr library Phenotype GeneRIF
Set type: genes linked to the term through PubMed papers that mention both

Genes (15):
- bmp2a (bone morphogenetic protein 2a)
- bms1 (BMS1 ribosome biogenesis factor)
- cebpa (CCAAT enhancer binding protein alpha)
- efnb1 (ephrin B1)
- epas1b (endothelial PAS domain protein 1b)
- id2a (inhibitor of DNA binding 2a)
- leg1.1 (liver-enriched gene 1, tandem duplicate 1)
- mir122 (microRNA 122)
- nav3 (neuron navigator 3)
- nr5a2 (nuclear receptor subfamily 5, group A, member 2)
- ppp1r12a (protein phosphatase 1, regulatory subunit 12A)
- sb:eu779 (sb:eu779)
- tbx2b (T-box transcription factor 2b)
- tp53 (tumor protein p53)
- zfyve9a (zinc finger, FYVE domain containing 9a)

Gene list: hepatoblast
